Organism: Mus musculus
Source: MSigDB 2026.2.Mm, Mammalian Phenotype Ontology

Members (50):
- Abca1 (ATP-binding cassette, sub-family A member 1)
- Bnc1 (basonuclin zinc finger protein 1)
- Chst10 (carbohydrate sulfotransferase 10)
- Clock (clock circadian regulator)
- Cmklr2 (chemerin chemokine-like receptor 2)
- Cnr1 (cannabinoid receptor 1)
- Cpeb3 (cytoplasmic polyadenylation element binding protein 3)
- Crybb2 (crystallin, beta B2)
- Cyp19a1 (cytochrome P450, family 19, subfamily a, polypeptide 1)
- Cyp2j5 (cytochrome P450, family 2, subfamily j, polypeptide 5)
- Ddr2 (discoidin domain receptor family, member 2)
- Drd2 (dopamine receptor D2)
- Esr1 (estrogen receptor 1 (alpha))
- Fshr (follicle stimulating hormone receptor)
- Gata4 (GATA binding protein 4)
- Ggt1 (gamma-glutamyltransferase 1)
- Ghr (growth hormone receptor)
- Gm2044 (predicted gene 2044)
- Gnrh1 (gonadotropin releasing hormone 1)
- Gnrhr (gonadotropin releasing hormone receptor)
- Gprc6a (G protein-coupled receptor, family C, group 6, member A)
- Hoxa5 (homeobox A5)
- Inha (inhibin alpha)
- Inhba (inhibin beta-A)
- Irs2 (insulin receptor substrate 2)
- Kdm3b (KDM3B lysine (K)-specific demethylase 3B)
- Kdm5b (lysine demethylase 5B)
- Kiss1r (KISS1 receptor)
- Lhb (luteinizing hormone beta)
- Lhcgr (luteinizing hormone/choriogonadotropin receptor)
- Lhx9 (LIM homeobox protein 9)
- Mrc1 (mannose receptor, C type 1)
- Ncoa1 (nuclear receptor coactivator 1)
- Ncoa3 (nuclear receptor coactivator 3)
- Nos2 (nitric oxide synthase 2, inducible)
- Nos3 (nitric oxide synthase 3, endothelial cell)
- Nr1h3 (nuclear receptor subfamily 1, group H, member 3)
- Nr2c2 (nuclear receptor subfamily 2, group C, member 2)
- Nsmf (NMDA receptor synaptonuclear signaling and neuronal migration factor)
- Pappa (pregnancy-associated plasma protein A)
- Prl (prolactin)
- Prlr (prolactin receptor)
- Safb (scaffold attachment factor B)
- Sgpl1 (sphingosine phosphate lyase 1)
- Sult1e1 (sulfotransferase family 1E, member 1)
- Timp1 (tissue inhibitor of metalloproteinase 1)
- Tiparp (TCDD-inducible poly(ADP-ribose) polymerase)
- Tmco1 (transmembrane and coiled-coil domains 1)
- Uchl1 (ubiquitin carboxy-terminal hydrolase L1)
- Vps54 (VPS54 GARP complex subunit)

Gene set: MP_ABNORMAL_CIRCULATING_ESTROGEN_LEVEL
aberration in the blood concentration of any substance that causes development of the female reproductive organs and secondary sexual characteristics
Exact source: MP:0003369
